# carbonyl reductase (NADPH) activity

Organism: Danio rerio
Source: Gene Ontology annotations
Aspect: molecular function
Evidence codes: IBA biological aspect of ancestor; IEA electronic annotation

Catalysis of the reaction: a secondary alcohol + NADP+ = a ketone + H+ + NADPH.

Genes annotated directly (2):
- cbr1l (carbonyl reductase 1-like): enables, IEA
- dhrs4 (dehydrogenase/reductase 4): enables, IEA; IBA

Identifier: GO:0004090
Parent terms: is a alcohol dehydrogenase (NADP+) activity
